Organism: Homo sapiens
Source: Harmonizome dataset Roadmap Epigenomics Histone Modification Site Profiles (part 2 of 2)
Set type: histone modification site profile
Association: gene-histone modification site profile associations by modification of histone near gene in cell or tissue
Measurement: histone DNA-binding by ChIP-seq

Genes, continued:
MIP, MIR1-1HG, MIR100HG, MIR1207, MIR1224, MIR1226, MIR124-2, MIR124-3, MIR1248, MIR1253, MIR1260A, MIR1260B, MIR128-2, MIR1283-2, MIR1284, MIR130A, MIR1324, MIR149, MIR152, MIR1538, MIR1539, MIR17, MIR184, MIR18A, MIR1910,
MIR1914, MIR193A, MIR199B, MIR19A, MIR19B1, MIR205, MIR208A, MIR20A, MIR2276, MIR23A, MIR23AHG, MIR24-2, MIR2682, MIR27A, MIR301B, MIR3124, MIR3125, MIR3154, MIR3155B, MIR3158-1, MIR3165, MIR3196, MIR31HG, MIR320B2, MIR34B,
MIR34C, MIR3615, MIR3651, MIR3659, MIR365A, MIR3677, MIR371A, MIR371B, MIR372, MIR3918, MIR3936HG, MIR3939, MIR425, MIR4251, MIR4252, MIR4256, MIR4261, MIR4277, MIR4285, MIR4308, MIR4309, MIR4311, MIR4314, MIR4323, MIR4426,
MIR4429, MIR4435-1, MIR4435-2, MIR4462, MIR4505, MIR4513, MIR4526, MIR4645, MIR4654, MIR4658, MIR4697, MIR4707, MIR4708, MIR4715, MIR4720, MIR4726, MIR4727, MIR4729, MIR4739, MIR4746, MIR4757, MIR4761, MIR4770, MIR4780, MIR4798,
MIR486-1, MIR497HG, MIR499B, MIR518C, MIR518D, MIR519D, MIR548J, MIR574, MIR589, MIR601, MIR615, MIR648, MIR659, MIR661, MIR662, MIR675, MIR765, MIR92A1, MIR99B, MIRLET7E, MIS18A, MKI67, MLF2, MLKL, MLN,
MLX, MLXIP, MLYCD, MMAB, MMACHC, MMEL1, MMP19, MMP2, MMP24, MMP28, MNMIP1, MOB4, MOBP, MOCOS, MOGAT1, MOGAT3, MON1A, MORC2-AS1, MORN2, MORN4, MPHOSPH10, MPHOSPH6, MPL, MPND, MPP1,
MPP4, MPP7, MPV17L, MPV17L2, MPZL2, MRAP2, MRM1, MRPL15, MRPL17, MRPL21, MRPL27, MRPL34, MRPL37, MRPL39, MRPL43, MRPL44, MRPL45P2, MRPL48, MRPL50, MRPL53, MRPL54, MRPL57, MRPS15, MRPS23, MRTFB,
MS4A3, MSANTD3, MSL3B, MSX2P1, MT1F, MT1G, MT1IP, MT1L, MT1M, MT2A, MT3, MTARC1, MTARC2, MTERF2, MTFP1, MTFR1L, MTHFS, MTMR14, MTMR7, MTMR9, MTNR1A, MTNR1B, MTSS2, MTX3, MUC1,
MUC17, MUM1, MVB12A, MVB12B, MVK, MX1, MYADM, MYBPC2, MYBPC3, MYBPHL, MYD88, MYEOV, MYG1, MYH3, MYL2, MYL9, MYLK3, MYO15A, MYO15B, MYO18A, MYO18B, MYO1A, MYO1C, MYO3B, MYO7A,
MYOCD, MYOD1, MYOM2, MYOM3, MYOZ3, MYRIP, MYZAP, MZT1, NAA15, NAA16, NAA80, NABP2, NAGA, NAIF1, NALF1, NANP, NAP1L5, NAPEPLD, NAPRT, NAT14, NAT16, NBEAL2, NBPF1, NCALD, NCAM2,
NCBP1, NCKAP5L, NCOA4, NCOA5, NCR1, NDFIP1, NDNF, NDRG3, NDUFA11, NDUFA13, NDUFA6, NDUFAF3, NDUFAF6, NDUFB2, NDUFS2, NDUFS5, NDUFS8, NDUFV1, NEAT1, NEBL, NECAB1, NEFL, NEK11, NEK2, NEK9,
NEMF, NEMP2, NENF, NEURL2, NEURL3, NEUROG1, NEUROG3, NFATC2, NFE2, NFIC, NFKBID, NFS1, NGF, NGLY1, NGRN, NHEG1, NHEJ1, NHERF1, NHERF2, NHLRC1, NIBAN2, NICOL1, NINJ2, NIPAL1, NIPAL4,
NIPSNAP1, NIPSNAP3B, NKAIN1, NKX2-2, NLRP1, NLRP12, NLRP3, NLRP6, NMBR, NME2, NME4, NMNAT1, NMNAT2, NMRK2, NMU, NNAT, NOAZFP, NOC4L, NOD1, NOP16, NOPCHAP1, NOSIP, NOX3, NPEPL1, NPHS1,
NPL, NPM2, NPPB, NPR2, NPRL2, NPY, NPY2R, NQO1, NR1H3, NR4A1, NRARP, NRDE2, NRG1, NRG2, NRG4, NRGN, NRIP3, NRK, NRSN1, NSFL1C, NSMCE1, NSMCE3, NSMCE4A, NSUN2, NSUN7,
NT5C, NT5C1A, NT5C2, NT5C3B, NT5M, NTAN1, NTMT2, NTN4, NTN5, NTNG2, NUAK1, NUCB2, NUCLEOLIN, NUDT1, NUDT14, NUDT16, NUDT18, NUDT19, NUDT7, NUMBL, NUP210L, NUP214, NUP35, NUP58, NUP93,
NWD2, NXPH1, NYAP1, NYNRIN, OASL, OAZ2, OBSCN, OBSL1, OCIAD1, ODAD1, ODAD3, ODAD4, OGG1, OLA1, OLFML1, OLFML2B, OLIG3, OPRM1, OPTC, OR5F1, ORAI3, ORMDL1, OSBP2, OSBPL3, OSBPL7,
OSCP1, OSGIN1, OSMR, OSR2, OTOP1, OTOP3, OTUB1, OTUD6A, OTULIN, OTX2, OTX2-AS1, OXA1L, OXCT1, OXGR1, OXSM, OXSR1, OXT, P2RX1, P2RX5, P2RX5-TAX1BP3, P2RX6, P2RX7, P2RY2, P3H2, P4HA2,
P4HA3, P4HTM, PABPC1L, PABPC4L, PABPN1, PACC1, PACSIN2, PAFAH1B2, PAFAH1B3, PAG1, PAH, PAK5, PALM2AKAP2, PALMD, PALS1, PAMR1, PANK2, PAQR5, PAQR6, PAQR8, PAQR9, PARD3, PARD3B, PARD6A, PARD6G,
PARP14, PARP16, PARP9, PARVG, PAX1, PAX3, PAX5, PAX9, PBDC1, PBK, PBX4, PCBP4, PCCB, PCDH17, PCDHAC1, PCDHB1, PCDHB14, PCDHGC5, PCED1A, PCGF3, PCLAF, PCMT1, PCOLCE, PCYT1A, PCYT1B,
PCYT2, PDCD1, PDCD5, PDCD7, PDCL3, PDE1B, PDE1C, PDE3B, PDE4B, PDE4DIP, PDE6B, PDE8B, PDGFRA, PDIA3, PDK4, PDLIM2, PDLIM3, PDLIM7, PDPN, PDSS1, PDX1, PDYN, PDZD7, PDZK1, PDZRN3,
PDZRN4, PEA15, PEBP4, PELI3, PENK, PER3, PEX11G, PEX39, PEX7, PF4, PF4V1, PFDN5, PFN4, PGAM2, PGAP4, PGAP6, PGBD2, PGLS, PGM2, PHACTR1, PHACTR2, PHAF1, PHC3, PHETA1, PHF12,
PHF20L1, PHF24, PHLDB3, PHLPP2, PHYH, PHYHIP, PHYHIPL, PHYKPL, PI16, PIANP, PIAS4, PICALM, PIERCE1, PIEZO2, PIGP, PIGV, PIK3AP1, PIK3R5, PIM3, PIP4K2C, PIP4P2, PIRT, PITHD1, PITPNM1, PITRM1,
PITX3, PIWIL2, PJVK, PKD1L2, PKD2L1, PKHD1L1, PKIA, PKIG, PKP3, PLA2G15, PLA2G4C, PLA2G4D, PLA2G4F, PLAAT5, PLAC9, PLAGL1, PLAT, PLBD1, PLCB2, PLCD4, PLCE1, PLCXD1, PLCXD3, PLD1, PLD2,
PLEK, PLEK2, PLEKHA4, PLEKHD1, PLEKHF2, PLEKHG5, PLEKHH1, PLEKHM3, PLEKHN1, PLIN5, PLK2, PLK4, PLK5, PLOD1, PLOD3, PLPP4, PLPP7, PLPPR1, PLXDC1, PLXNA2, PLXNA4, PM20D1, PM20D2, PML, PMM1,
PMS1, PMS2, PNLDC1, PNMA3, PNMA8A, PNPLA3, PNPLA7, POC1A, PODNL1, POGLUT1, POGLUT3, POLDIP2, POLE4, POLI, POLR1E, POLR2D, POLR2F, POLR2H, POLR3K, POM121L2, POMC, POMK, POU2AF1, POU2AF3, POU2F1,
POU3F3, POU4F3, PPAN, PPAN-P2RY11, PPARGC1A, PPAT, PPBPP2, PPCS, PPDPFL, PPFIA2, PPFIA3, PPFIBP2, PPIB, PPIC, PPIE, PPM1K, PPM1M, PPP1CB, PPP1R14C, PPP1R15B, PPP1R1A, PPP1R27, PPP1R36, PPP1R3C, PPP1R3E,
PPP1R42, PPP2R5B, PPP3CC, PPP4R3A, PPP5C, PRAC2, PRADC1, PRAG1, PRAM1, PRAP1, PRDM1, PRDM2, PRDM8, PRDX1, PRDX3, PRDX4, PRELID2, PRELID3B, PRELP, PRF1, PRICKLE1, PRICKLE2, PRICKLE3, PRIM1, PRIMA1,
PRKAG1, PRKAR2A, PRKCH, PRKCSH, PRKRA, PRLHR, PRLR, PRM1, PRMT2, PRMT7, PRO0611, PROCR, PROK2, PROM1, PROP1, PRORSD1P, PROZ, PRPF39, PRPH, PRPSAP1, PRR15, PRR15L, PRR16, PRR19, PRR29,
PRRC2C, PRRG4, PRRT2, PRRT4, PRSS16, PRSS22, PRSS48, PRUNE2, PSAP, PSENEN, PSKH2, PSMA1, PSMA8, PSMB3, PSMB8, PSMD3, PSTK, PSTPIP2, PTAFR, PTCH2, PTCHD4, PTDSS1, PTER, PTF1A, PTGER2,
PTGER3, PTGFRN, PTH2R, PTHLH, PTMA, PTN, PTPN18, PTPN3, PTPN6, PTPN7, PTPRE, PTPRH, PTPRN, PTPRR, PTX3, PUF60, PURA, PUS7L, PVALB, PVR, PVT1, PXDNL, PXMP4, PXN, PYGB,
QNG1, QSOX1, QTGAL, R3HCC1, R3HDML, RAB19, RAB23, RAB2A, RAB32, RAB38, RAB3GAP1, RAB3IL1, RAB4A, RAB5IF, RAB8B, RAD18, RAD51, RAD51AP2, RAET1E, RAET1K, RALGAPB, RAMAC, RAMP3, RANGRF, RAP1A,
RAPGEF2, RAPGEF4, RAPGEF5, RAPGEFL1, RAPSN, RARB, RARRES1, RASGRF1, RASGRP1, RASGRP4, RASL11B, RASL12, RASSF1, RASSF10, RASSF4, RASSF6, RASSF9, RAVER2, RAX, RAX2, RBBP8NL, RBL1, RBM23, RBM39, RBM42,
RBM43, RBMS3, RBP4, RBPMS2, RCAN2, RCAN3, RCAN3AS, RCBTB1, RCE1, RCN1, RCN2, RCN3, RCSD1, REC8, RECK, REEP4, RELB, RELN, REM2, REXO2, RFC1, RFC5, RFESD, RFT1, RFX8,
RFXAP, RGCC, RGMB, RGP1, RGS10, RGS2, RGS6, RGS7BP, RHBDD1, RHBDF1, RHBDL2, RHCG, RHEBL1, RHOB, RHOJ, RHOT2, RIBC2, RIC1, RILPL2, RIMS4, RIN2, RIN3, RIPOR1, RIPOR2, RIPPLY2,
RIT1, RITA1, RLBP1, RMC1, RMDN3, RMP64, RNASE1, RNASE6, RNASE9, RNASEH2A, RNASEH2B, RNASEL, RNASET2, RND1, RNF11, RNF112, RNF13, RNF144B, RNF145, RNF152, RNF157, RNF169, RNF186, RNF207, RNF39,
RNF4, RNF5P1, RNFT1, RNMT, RNPS1, ROBO3, ROCK2, ROM1, ROMO1, RP9P, RPAP1, RPAP2, RPH3AL, RPL10A, RPL23P8, RPL27, RPL31, RPLP0P2, RPP25, RPRM, RPSA, RPTOR, RPUSD3, RRAGD, RRAS2,
RRM2, RRP12, RRP36, RSAD1, RSPH14, RSPH3, RSPO2, RSPO4, RTL8A, RTL8B, RTP1, RUNDC3B, RUSC2, RXFP4, RYR3, S100A1, S100A14, S100A2, S100A9, S100B, S100P, S1PR5, SAA3P, SACK1A, SACK1C,
SACS, SALL2, SALL4, SAMD12, SAMD5, SAMHD1, SAPCD2, SARM1, SAXO1, SAYSD1, SBF1, SBK2, SCAF1, SCAND2P, SCARA5, SCARNA16, SCARNA17, SCARNA3, SCCPDH, SCD5, SCG3, SCGB1B2P, SCGB1D2, SCIN, SCML2,
SCN3B, SCN4B, SCN8A, SCNN1B, SCP2, SCPEP1, SCRN2, SCRT2, SCTR, SCYL1, SDF2L1, SDHAF1, SDHAF4, SDHAP3, SDR16C5, SDS, SDSL, SEC14L4, SEC23IP, SEC24A, SEC24D, SEH1L, SELENOH, SELENON, SELENOO,
SELENOS, SELENOV, SEMA3B, SEMA3C, SEMA3E, SEMA4A, SEMA5A, SEMA6A, SEMA6D, SEPSECS, SEPTIN11, SEPTIN8, SEPTIN9, SERGEF, SERHL, SERHL2, SERINC4, SERP2, SERPINA12, SERPINA5, SERPINB1, SERPINB8, SERPINE1, SERPING1, SERPINH1,
SERTAD4-AS1, SERTM1, SETD1A, SETD7, SETD9, SEZ6L, SEZ6L2, SF3A2, SFI1, SFMBT1, SFRP5, SFT2D3, SFTA3, SFTPD, SFXN1, SFXN3, SFXN4, SGCZ, SGF29, SGIP1, SGMS2, SGPP2, SGSH, SGSM2, SH2B2,
SH2D3C, SH2D4A, SH3BP4, SH3BP5L, SH3TC2, SH3YL1, SHANK1, SHC3, SHD, SHE, SHISA2, SHISA4, SHISA5, SHISAL2A, SHISAL2B, SHPK, SHPRH, SHTN1, SIGIRR, SIGLEC15, SIK3, SIL1, SIPA1, SIRPA, SIRT5,
SIT1, SIX5, SKA3, SKAP1, SKIC3, SKP1, SLA2, SLC10A2, SLC10A4, SLC12A8, SLC13A2, SLC13A5, SLC14A1, SLC15A1, SLC15A2, SLC15A3, SLC16A12, SLC16A13, SLC16A4, SLC16A8, SLC16A9, SLC17A7, SLC17A8, SLC18A2, SLC1A1,
SLC1A2, SLC22A20P, SLC22A3, SLC22A4, SLC22A5, SLC22A7, SLC24A5, SLC25A12, SLC25A16, SLC25A17, SLC25A18, SLC25A19, SLC25A20, SLC25A21, SLC25A26, SLC25A30, SLC25A34, SLC25A42, SLC25A44, SLC25A47, SLC25A48, SLC26A11, SLC26A2, SLC26A5, SLC26A6,
SLC27A2, SLC29A1, SLC2A10, SLC2A4, SLC2A5, SLC2A6, SLC2A8, SLC30A10, SLC30A2, SLC30A3, SLC34A2, SLC35A3, SLC35A4, SLC35D3, SLC35E4, SLC35F1, SLC35F3, SLC35G1, SLC35G2, SLC36A4, SLC37A2, SLC38A10, SLC38A12, SLC38A3, SLC38A7,
SLC38A8, SLC39A1, SLC39A10, SLC39A8, SLC40A1, SLC41A1, SLC44A3, SLC45A1, SLC45A2, SLC46A2, SLC47A1, SLC49A3, SLC4A2, SLC4A7, SLC51A, SLC52A3, SLC5A1, SLC5A10, SLC60A1, SLC66A1LP, SLC67A2, SLC68A1, SLC6A1, SLC6A15, SLC6A17,
SLC6A2, SLC6A20, SLC6A7, SLC7A10, SLC7A14, SLC7A4, SLC7A6, SLC7A6OS, SLC8B1, SLC9A2, SLC9A3-OT1, SLC9A7P1, SLC9B1, SLCO1A2, SLCO1C1, SLCO2A1, SLCO4C1, SLEAR, SLFN11, SLIT2, SLIT3, SLK, SLMAP, SLMO2-ATP5E, SMAD3,
SMAD5, SMAD6, SMAGP, SMAP2, SMC1B, SMCHD1, SMIM10, SMIM14, SMIM24, SMIM43, SMIM45, SMIM7, SMOC1, SMPDL3A, SMS, SMYD2, SMYD3, SNAPC2, SNAPC3, SNHG6, SNN, SNORA17B, SNORA26, SNORA37, SNORA38,
SNORA41, SNORA48, SNORA57, SNORA61, SNORA65, SNORA68, SNORA71D, SNORA71E, SNORA80B, SNORA81, SNORA84, SNORC, SNORD10, SNORD105, SNORD121B, SNORD124, SNORD16, SNORD17, SNORD18A, SNORD1C, SNORD32A, SNORD35A, SNORD36B, SNORD38A, SNORD42A,
SNORD4B, SNORD52, SNORD58A, SNORD58B, SNORD58C, SNORD79, SNORD80, SNORD81, SNORD83B, SNORD86, SNORD87, SNORD96A, SNRNP25, SNRNP27, SNRPA1, SNRPB2, SNRPN, SNTB1, SNTB2, SNX15, SNX18, SNX8, SOAT1, SOD2, SOD3,
SORCS3, SORD, SORL1, SOSTDC1, SOWAHB, SOX10, SOX11, SOX15, SOX18, SP110, SP3, SPAG17, SPAG7, SPARCL1, SPATA12, SPATA22, SPATA24, SPATA31E1, SPATA32, SPATA7, SPATS1, SPATS2L, SPDYA, SPDYC, SPECC1,
SPEG, SPEN, SPG21, SPHKAP, SPIB, SPIDR, SPINDOC, SPINK2, SPMIP3, SPMIP4, SPNS1, SPNS2, SPNS3, SPOCD1, SPOCK3, SPR, SPTBN1, SQOR, SRA1, SRCAP, SRD5A1, SRD5A2, SREK1, SRP68, SRRM4,
SRSF4, SSC4D, SSC5D, SSH1, SSNA1, SSR4P1, SST, SSTR2, SSTR3, SSTR4, ST3GAL2, ST3GAL6, ST6GALNAC2, ST7, ST7-OT4, ST8SIA3, ST8SIA5, STAMBP, STAP2, STARD7, STARD9, STAT5A, STAT6, STIM1, STIM2,
STK10, STK32A, STK32B, STK33, STMN2, STMN3, STOM, STOML1, STOML2, STON1, STON1-GTF2A1L, STRA6, STX1B, STX8, STXBP1, STXBP2, STXBP6, STYX, STYXL2, SUCLG2, SUDS3, SULF1, SULF2, SULT1A2, SULT1C2,
SULT1C4, SUMO1, SUSD2, SV2B, SV2C, SVOPL, SWAP70, SYBU, SYF2, SYK, SYN1, SYNC, SYNE4, SYNGR4, SYNJ2, SYNM, SYNPO2, SYNPR, SYPL2, SYT11, SYT13, SYT2, SYTL1, SYTL2, TAAR6,
TAC1, TAC3, TACR1, TADA2A, TAF15, TAF4, TAF9B, TAGLN, TAL1, TAMM41, TAOK2, TAPBPL, TARBP1, TAS1R1, TAS2R7, TBC1D1, TBC1D10C, TBC1D15, TBC1D20, TBC1D22A, TBC1D22B, TBC1D32, TBC1D8, TBC1D9, TBCEL,
TBL2, TBPL2, TBR1, TBX1, TBX21, TCEA3, TCF15, TCF20, TCF21, TCF23, TCF25, TCHP, TCIM, TCL1A, TCL1B, TCTN1, TDRD1, TDRD6, TEDC2, TEKT2, TENM4, TERB1, TERC, TET2, TEX10,
TEX14, TEX22, TEX26, TEX264, TEX30, TEX56P, TFCP2L1, TFEB, TFF3, TFR2, TGFA, TGFB2, TGFBI, TGFBRAP1, TGIF1, TGM2, TGM6, THAP10, THAP11, THAP12, THBD, THBS1, THBS3, THEM4, THEM6,
THEMIS2, THPO, THUMPD2, THUMPD3, THY1, TICAM1, TIE1, TIFA, TIGD3, TIGD7, TIMCC, TIMM21, TIMP4, TINAGL1, TINF2, TIPE2, TIPIN, TIRAP, TJP1, TK2, TLCD2, TLE6, TLR2, TLR4, TLX2,
TM2D1, TM4SF1, TM4SF18, TM6SF1, TM6SF2, TM7SF2, TM9SF1, TMC5, TMCO4, TMCO6, TMED1, TMED3, TMED4, TMEFF2, TMEM101, TMEM106B, TMEM106C, TMEM107, TMEM108, TMEM114, TMEM125, TMEM128, TMEM130, TMEM131L, TMEM132A,
TMEM132E-DT, TMEM139, TMEM143, TMEM151B, TMEM154, TMEM161B, TMEM168, TMEM171, TMEM176B, TMEM179, TMEM185B, TMEM186, TMEM187, TMEM190, TMEM192, TMEM196, TMEM200C, TMEM205, TMEM209, TMEM213, TMEM217, TMEM219, TMEM220, TMEM229B, TMEM230,
TMEM231, TMEM237, TMEM243, TMEM245, TMEM25, TMEM250, TMEM255B, TMEM268, TMEM272, TMEM35B, TMEM39A, TMEM40, TMEM44, TMEM45B, TMEM52, TMEM54, TMEM63C, TMEM72-AS1, TMEM74B, TMEM82, TMEM9, TMF1, TMIGD2, TMOD2, TMPRSS12,
TMPRSS5, TMT1B, TNFAIP8L2-SCNM1, TNFRSF10C, TNFRSF11B, TNFRSF14, TNFRSF19, TNFRSF25, TNFRSF4, TNFRSF6B, TNFSF10, TNFSF12, TNFSF12-TNFSF13, TNFSF13, TNFSF15, TNK1, TNNC1, TNNT2, TNPO2, TNS2, TOLLIP, TOM1L1, TOMM34, TOP1P2, TOP6BL,
TOR2A, TOR3A, TOR4A, TOX3, TP53AIP1, TP53BP1, TP53I13, TP73, TPK1, TPM2, TPM3, TRABD2A, TRAF1, TRAF5, TRAIP, TRANK1, TRDMT1, TREH, TREML1, TREML2, TRIB1, TRIL, TRIM14, TRIM15, TRIM16,
TRIM2, TRIM32, TRIM45, TRIM54, TRIM56, TRIM58, TRIM6, TRIM61, TRIM62, TRIM63, TRIM67, TRIM7, TRIM72, TRIOBP, TRMO, TRMT10B, TRNAU1AP, TRPA1, TRPC6, TRPM3, TRPV3, TRPV6, TRRAP, TSC22D3, TSEN15,
TSEN2, TSEN34, TSGA10IP, TSPAN10, TSPAN11, TSPAN14, TSPAN15, TSPAN17, TSPAN3, TSPAN33, TSPYL1, TSPYL3, TSSC4, TSSK3, TSSK6, TSTD2, TTC22, TTC23L, TTC27, TTC3, TTC39A, TTC39B, TTC7A, TTLL1, TTLL13,
TTLL3, TTLL4, TTPAL, TTTY14, TUBA1B, TUBA4A, TUBA4B, TUBA8, TUBB4A, TUBGCP3, TUBGCP4, TUBGCP5, TUFT1, TULP2, TULP4, TUSC2, TUSC3, TWIST2, TWNK, TXLNA, TXLNB, TYK2, TYMP, TYROBP, UAP1L1,
UBA7, UBALD1, UBASH3B, UBE2D2, UBE2D4, UBE2G2, UBE2Q2P1, UBE2QL1, UBE4A, UBLCP1, UBR4, UBXN1, UBXN10, UBXN11, UCMA, UCP1, UGT3A2, ULBP1, ULBP3, ULK2, ULK3, UMODL1, UNC13D, UNC5CL, UNQ6494,
UPB1, UPK1B, UPK2, UPK3A, UPK3B, UPP1, UQCR11, UQCRQ, URB1, URB1-DT, URGCP, UROD, USP18, USP19, USP21, USP38, USP4, USP5, UTP23, UTP25, UTS2B, VAMP1, VAMP3, VAMP8, VASH1,
VAV3, VAX1, VCPKMT, VDAC2, VDAC3, VDR, VENTX, VGLL4, VIL1, VIM, VMA12, VN1R5, VPREB3, VPS11, VPS16, VPS28, VPS37B, VPS39, VPS8, VPS9D1, VRK2, VRTN, VSIG10L, VSTM2A, VSTM4,
VWA2, VWA3B, VWA5A, VWA5B1, VWA8, VWC2, VWDE, WARS1, WARS2, WBP2NL, WDR18, WDR25, WDR27, WDR49, WDR54, WDR97, WFDC10A, WFDC2, WFDC3, WFS1, WHAMM, WIF1, WIPI1, WIPI2, WNT10B,
WNT2, WNT3, WNT3A, WNT7B, WNT8A, WSCD1, WSCD2, XCR1, XK, XKR4, XKR8, XPNPEP1, XRCC1, XRCC2, XRCC6, XTBD1, XYLB, YPEL3, YTHDC2, YWHAG, YY1AP1, ZAP70, ZBED10P, ZBED3, ZBED6,
ZBTB14, ZBTB16, ZBTB17, ZBTB18, ZBTB42, ZBTB48, ZBTB8B, ZC3H12A, ZC3H12D, ZC3HAV1, ZC3HAV1L, ZCCHC14, ZCWPW1, ZDHHC4, ZFAT, ZFP14, ZFP3, ZFP36L1, ZFP62, ZFP69B, ZFR2, ZGPAT, ZIK1, ZMYND10, ZMYND15,
ZNF106, ZNF132, ZNF154, ZNF169, ZNF18, ZNF189, ZNF195, ZNF215, ZNF22, ZNF232, ZNF236, ZNF252P, ZNF252P-AS1, ZNF256, ZNF264, ZNF274, ZNF28, ZNF284, ZNF287, ZNF295-AS1, ZNF302, ZNF318, ZNF32, ZNF331, ZNF343,
ZNF346, ZNF354C, ZNF358, ZNF365, ZNF385C, ZNF398, ZNF408, ZNF415, ZNF417, ZNF430, ZNF433, ZNF440, ZNF441, ZNF45, ZNF454, ZNF471, ZNF48, ZNF480, ZNF485, ZNF491, ZNF500, ZNF503, ZNF510, ZNF511, ZNF514,
ZNF527, ZNF536, ZNF540, ZNF542P, ZNF544, ZNF546, ZNF563, ZNF569, ZNF571, ZNF575, ZNF584, ZNF589, ZNF598, ZNF599, ZNF600, ZNF606, ZNF607, ZNF619, ZNF620, ZNF621, ZNF644, ZNF648, ZNF665, ZNF672, ZNF70,
ZNF707, ZNF74, ZNF747, ZNF750, ZNF75A, ZNF75D, ZNF763, ZNF77, ZNF771, ZNF774, ZNF780B, ZNF782, ZNF783, ZNF804A, ZNF815P, ZNF823, ZNF83, ZNF833P, ZNF835, ZNF875, ZNHIT1, ZNHIT6, ZNRF3, ZPBP, ZPBP2,
ZSCAN22, ZSCAN26

Set: H3K4me1_H1
